ABRA (Homo sapiens): relations recorded in MSigDB transcription factor motif sets

ABRA has its expression controlled by ESRRA; FOXO4; NF1; RORA.